Phenotype: poly(A)+ RNA-containing focus present in nucleus
Species: Schizosaccharomyces pombe
Database: PomBase single-locus phenotype annotations
Description: A physical cellular phenotype in which the nucleus contains one or more foci that are enriched in polyadenylated RNA and are not found in wild-type cells.
Identifier: FYPO:0003701
Synonyms: poly(A)+ RNA-containing foci present in nucleus
Parent terms: is a abnormal nucleus

Genes whose perturbation gives this phenotype (3):
- mog1 (Ran GTPase-binding protein Mog1): mog1-1 (amino_acid_mutation, Not assayed or wild type, microscopy) PMID:11290708
- pab2 (poly(A)-binding protein Pab2): pab2delta (deletion, microscopy) PMID:20129053
- rrp6 (exosome 3'-5' exoribonuclease subunit Rrp6): rrp6delta (deletion, microscopy) PMID:20129053
